# mmu-miR-19b-1-5p

Organism: Mus musculus
Source: DIANA-TarBase v9

Targets supported by HITS-CLIP (5):
Sub1, Dgkd, Gabpb2, Rrp8, Jazf1

Targets supported by qCLASH (3):
Mki67 Septin9 Strn
